Gene list: hsa-miR-338-3p
Species: Homo sapiens
Database: Harmonizome dataset MiRTarBase microRNA Targets
Link: http://mirtarbase.mbc.nctu.edu.tw/php/detail.php?mirtid=MIRT003038
Set type: microRNA
Association: target gene-microRNA associations from low-throughput or high-throughput microRNA targeting studies
Measurement: association by data aggregation

Genes (11):
CCND1, DAB2IP, MAP1A, MMP2, MMP9, NOVA1, PLA2G4B, RUNX2, SMO, UBE2Q1, ZBTB18
